FNDC3A (Homo sapiens): relations recorded in curated interaction databases

FNDC3A interacts with ABTB2 (BioGRID) [PMID 33961781]; ACADM (BioGRID) [PMID 32963011]; ACO2 (BioGRID) [PMID 32963011]; ACTB (BioGRID) [PMID 32963011]; ACTG1 (BioGRID) [PMID 32963011]; ACTL6A (BioGRID) [PMID 32963011]; ADCY9 (BioGRID) [PMID 33961781]; AHCY (BioGRID) [PMID 32963011]; AHSA1 (BioGRID) [PMID 32963011]; ALDOA (BioGRID) [PMID 32963011]; AMOT (BioGRID) [PMID 32963011]; ANXA7 (BioGRID) [PMID 32963011]; AP3S1 (IntAct/BioGRID) [PMID 28514442]; APMAP (BioGRID) [PMID 32963011]; APP (BioGRID) [PMID 21832049]; ATP2A1 (BioGRID) [PMID 34079125]; AVPR2 (BioGRID) [PMID 33961781]; AZGP1 (BioGRID) [PMID 32963011]; B3GAT1 (BioGRID) [PMID 34079125]; BAG6 (IntAct/BioGRID) [PMID 26496610]; BCAP31 (BioGRID) [PMID 34079125]; BCCIP (BioGRID) [PMID 32963011]; BSG (BioGRID) [PMID 34709727]; BTNL3 (BioGRID) [PMID 33961781]; BZW1 (BioGRID) [PMID 32963011].
FNDC3A interacts with BZW2 (BioGRID) [PMID 32963011]; C3orf52 (BioGRID) [PMID 33961781]; CALU (BioGRID) [PMID 32963011]; CANX (IntAct/BioGRID) [PMID 29568061, 32963011]; CCAR2 (BioGRID) [PMID 32963011]; CCDC47 (BioGRID) [PMID 35271311]; CCDC6 (BioGRID) [PMID 35384245]; CCT5 (BioGRID) [PMID 32963011]; CCT6A (BioGRID) [PMID 32963011]; CCT8 (BioGRID) [PMID 32963011]; CD151 (BioGRID) [PMID 33961781]; CD1E (IntAct/BioGRID) [PMID 28514442, 33961781]; CDC42 (BioGRID) [PMID 31871319]; CENPU (IntAct/BioGRID) [PMID 26496610]; CEP170P1 (IntAct/BioGRID) [PMID 26496610]; CFTR (IntAct) [PMID 36012204]; CHRNA7 (BioGRID) [PMID 33961781]; CKAP4 (BioGRID) [PMID 34079125]; CKB (BioGRID) [PMID 32963011]; CLEC2D (IntAct/BioGRID) [PMID 28514442, 33961781]; CLEC4E (BioGRID) [PMID 34709727]; CS (BioGRID) [PMID 32963011]; CTXN1 (BioGRID) [PMID 33961781]; CUL4A (BioGRID) [PMID 32235678]; CXADR (BioGRID) [PMID 34079125].
FNDC3A interacts with CYP2C9 (BioGRID) [PMID 34079125]; DDB1 (BioGRID) [PMID 32963011]; DDX1 (BioGRID) [PMID 32963011]; DERL1 (BioGRID) [PMID 34079125]; DHFR2 (BioGRID) [PMID 34079125]; DLK1 (IntAct/BioGRID) [PMID 26186194, 28514442, 33961781]; DLST (BioGRID) [PMID 32963011]; DNAJA1 (BioGRID) [PMID 32963011]; DNAJC1 (BioGRID) [PMID 33957083]; DNAJC16 (BioGRID) [PMID 33957083]; DNAJC25 (BioGRID) [PMID 33957083]; DSC1 (BioGRID) [PMID 32963011]; DSG1 (BioGRID) [PMID 32963011]; DSG2 (BioGRID) [PMID 32963011]; DSP (BioGRID) [PMID 32963011]; EEF1A1 (BioGRID) [PMID 32963011]; EEF1G (BioGRID) [PMID 32963011]; EEF2 (BioGRID) [PMID 32963011]; EIF3F (BioGRID) [PMID 32963011]; EIF3G (BioGRID) [PMID 32963011]; EIF4A1 (BioGRID) [PMID 32963011]; EIF4A3 (BioGRID) [PMID 32963011]; ELAVL1 (BioGRID) [PMID 19322201]; ELOVL5 (BioGRID) [PMID 34079125]; EMD (BioGRID) [PMID 34079125].
FNDC3A interacts with ENAH (BioGRID) [PMID 32963011]; ENO1 (BioGRID) [PMID 32963011]; ERGIC1 (BioGRID) [PMID 34079125]; ERGIC2 (BioGRID) [PMID 34079125]; ERLIN2 (BioGRID) [PMID 32963011]; ERP44 (BioGRID) [PMID 32963011]; EVC2 (IntAct/BioGRID) [PMID 26638075]; FABP5 (BioGRID) [PMID 32963011]; FADS3 (IntAct/BioGRID) [PMID 28514442, 33961781]; FAM98B (BioGRID) [PMID 32963011]; FEN1 (BioGRID) [PMID 32963011]; FH (BioGRID) [PMID 32963011]; FKBP4 (BioGRID) [PMID 32963011]; FKBP8 (BioGRID) [PMID 32877691]; FNDC3B (BioGRID) [PMID 32963011]; FPR2 (IntAct/BioGRID) [PMID 28514442, 33961781]; FSCN2 (BioGRID) [PMID 32963011]; FURIN (BioGRID) [PMID 34709727]; GAPDH (BioGRID) [PMID 32963011]; GJA1 (BioGRID) [PMID 34079125]; GJD3 (BioGRID) [PMID 34079125]; GMPPA (BioGRID) [PMID 32963011]; GOLGA2 (BioGRID) [PMID 32963011]; GORASP1 (BioGRID) [PMID 34079125]; GRAMD1B (IntAct/BioGRID) [PMID 28514442, 33961781].
FNDC3A interacts with GRPR (IntAct/BioGRID) [PMID 28514442, 33961781]; GYPA (BioGRID) [PMID 33961781]; H4C1 (BioGRID) [PMID 32963011]; H4C11 (BioGRID) [PMID 32963011]; H4C12 (BioGRID) [PMID 32963011]; H4C13 (BioGRID) [PMID 32963011]; H4C14 (BioGRID) [PMID 32963011]; H4C15 (BioGRID) [PMID 32963011]; H4C16 (BioGRID) [PMID 32963011]; H4C2 (BioGRID) [PMID 32963011]; H4C3 (BioGRID) [PMID 32963011]; H4C4 (BioGRID) [PMID 32963011]; H4C5 (BioGRID) [PMID 32963011]; H4C6 (BioGRID) [PMID 32963011]; H4C8 (BioGRID) [PMID 32963011]; H4C9 (BioGRID) [PMID 32963011]; HADHB (BioGRID) [PMID 32963011]; HERC2 (BioGRID) [PMID 25476789]; HNRNPD (IntAct/BioGRID) [PMID 26496610, 32963011]; HNRNPF (BioGRID) [PMID 32963011]; HNRNPH1 (BioGRID) [PMID 32963011]; HNRNPU (BioGRID) [PMID 32963011]; HPN (BioGRID) [PMID 33961781]; HSCB (IntAct/BioGRID) [PMID 28380382]; HSD17B11 (BioGRID) [PMID 34079125].
FNDC3A interacts with HSD3B7 (BioGRID) [PMID 34079125]; HSDL2 (BioGRID) [PMID 32963011]; HSP90AA1 (BioGRID) [PMID 32963011]; HSP90AB1 (BioGRID) [PMID 32963011]; HSP90B1 (BioGRID) [PMID 32963011]; HSPA1A (BioGRID) [PMID 32963011]; HSPA1B (BioGRID) [PMID 32963011]; HSPA7 (BioGRID) [PMID 32963011]; HSPA8 (BioGRID) [PMID 32963011]; HSPD1 (BioGRID) [PMID 32963011]; HSPH1 (BioGRID) [PMID 32963011]; IDH1 (BioGRID) [PMID 32963011]; IDH2 (BioGRID) [PMID 32963011]; IGF1R (IntAct/BioGRID) [PMID 35384245]; IL27RA (IntAct/BioGRID) [PMID 28514442, 33961781]; IMMT (BioGRID) [PMID 32963011]; INSR (IntAct/BioGRID) [PMID 35384245]; JUP (BioGRID) [PMID 32963011]; KCNK16 (IntAct/BioGRID) [PMID 26186194, 28514442]; KDSR (BioGRID) [PMID 33961781]; KHSRP (BioGRID) [PMID 32963011]; KPNB1 (BioGRID) [PMID 32963011]; KRT18 (BioGRID) [PMID 32963011]; LAMP1 (IntAct/BioGRID) [PMID 29568061]; LAMP2 (BioGRID) [PMID 34079125].
FNDC3A interacts with LAMP3 (BioGRID) [PMID 34079125]; LANCL2 (BioGRID) [PMID 32963011]; LDHA (BioGRID) [PMID 32963011]; LDHB (BioGRID) [PMID 32963011]; LMAN1 (BioGRID) [PMID 34079125]; LMBR1L (BioGRID) [PMID 31073040]; LMNB1 (BioGRID) [PMID 34079125]; LMNB2 (BioGRID) [PMID 32963011]; LNPK (BioGRID) [PMID 34079125]; LRPPRC (BioGRID) [PMID 32963011]; LRRC59 (BioGRID) [PMID 32788342, 34079125]; MAGEA4 (BioGRID) [PMID 33961781]; MAPK3 (BioGRID) [PMID 32963011]; MARCKS (BioGRID) [PMID 32963011, 34079125]; MCM4 (BioGRID) [PMID 32963011]; MCM7 (BioGRID) [PMID 32963011]; MRPS27 (BioGRID) [PMID 32963011]; MTHFD1 (BioGRID) [PMID 32963011]; NASP (BioGRID) [PMID 32963011]; NCL (BioGRID) [PMID 32963011]; NIPAL1 (BioGRID) [PMID 33961781]; NIPSNAP1 (IntAct/BioGRID) [PMID 26496610]; NONO (BioGRID) [PMID 32963011]; NSFL1C (BioGRID) [PMID 32963011]; NUDC (BioGRID) [PMID 32963011].
FNDC3A interacts with NUP155 (BioGRID) [PMID 34079125]; NUP35 (BioGRID) [PMID 32344865]; OAT (BioGRID) [PMID 32963011]; OR1M1 (BioGRID) [PMID 33961781]; OR2M7 (BioGRID) [PMID 33961781]; OR6T1 (BioGRID) [PMID 33961781]; OTULINL (BioGRID) [PMID 31056421]; P3H1 (BioGRID) [PMID 32963011]; P4HB (BioGRID) [PMID 32963011]; PA2G4 (BioGRID) [PMID 32963011]; PAICS (BioGRID) [PMID 32963011]; PANX1 (BioGRID) [PMID 34079125]; PCDH10 (BioGRID) [PMID 33961781]; PCDHGA5 (IntAct/BioGRID) [PMID 28514442, 33961781]; PCM1 (BioGRID) [PMID 35384245]; PDCD6 (BioGRID) [PMID 32878247]; PDGFRB (IntAct/BioGRID) [PMID 28514442]; PDHA1 (BioGRID) [PMID 32963011]; PGK1 (BioGRID) [PMID 32963011]; PHGDH (BioGRID) [PMID 32963011]; PKM (BioGRID) [PMID 32963011]; PLGRKT (IntAct) [PMID 29568061]; PPP2R1A (BioGRID) [PMID 32963011]; PRKCSH (BioGRID) [PMID 32963011]; PSMC2 (BioGRID) [PMID 32963011].
FNDC3A interacts with PSMC5 (BioGRID) [PMID 32963011]; PSMD11 (BioGRID) [PMID 32963011]; PSMD2 (BioGRID) [PMID 32963011]; PTPN1 (BioGRID) [PMID 32877691]; PTRH2 (BioGRID) [PMID 29568061]; PXMP2 (BioGRID) [PMID 34079125]; RAB11A (BioGRID) [PMID 34079125]; RAB3B (BioGRID) [PMID 34079125]; RAB4A (BioGRID) [PMID 34079125]; RAB5A (BioGRID) [PMID 34079125]; RAB7A (BioGRID) [PMID 34432599]; RAB9A (BioGRID) [PMID 34079125]; RAC2 (BioGRID) [PMID 31871319]; RACK1 (BioGRID) [PMID 32963011]; RAD23B (BioGRID) [PMID 32963011]; RAN (BioGRID) [PMID 32963011]; RANGAP1 (BioGRID) [PMID 32963011]; RBM45 (IntAct/BioGRID) [PMID 26496610]; RBMS1 (BioGRID) [PMID 29395067]; RBMX (BioGRID) [PMID 32963011]; REEP5 (BioGRID) [PMID 34079125]; RET (IntAct/BioGRID) [PMID 35384245]; RHBDD1 (BioGRID) [PMID 31177093]; RHBDF2 (BioGRID) [PMID 31177093]; RHOA (BioGRID) [PMID 31871319].
FNDC3A interacts with RHOC (BioGRID) [PMID 31871319]; RHOD (BioGRID) [PMID 31871319]; RHOG (BioGRID) [PMID 31871319]; RMDN3 (BioGRID) [PMID 32877691]; RNF4 (BioGRID) [PMID 29180619]; RNH1 (BioGRID) [PMID 32963011]; ROR2 (IntAct/BioGRID) [PMID 35384245]; RPN1 (BioGRID) [PMID 34079125]; RPN2 (BioGRID) [PMID 34079125]; RPS27A (BioGRID) [PMID 32963011]; RPS3 (BioGRID) [PMID 32963011]; RPSA (BioGRID) [PMID 32963011]; RSAD1 (BioGRID) [PMID 32963011]; SEC61B (BioGRID) [PMID 34079125]; SEC62 (BioGRID) [PMID 32788342, 34079125]; SEC63 (BioGRID) [PMID 33957083]; SERBP1 (BioGRID) [PMID 32963011]; SF1 (BioGRID) [PMID 32963011]; SFPQ (BioGRID) [PMID 32963011]; SFT2D1 (BioGRID) [PMID 33961781]; SLC22A16 (IntAct/BioGRID) [PMID 28514442]; SLC25A5 (BioGRID) [PMID 32963011]; SLC26A4 (BioGRID) [PMID 33961781]; SLC30A2 (BioGRID) [PMID 33961781]; SLC3A2 (BioGRID) [PMID 32963011].
FNDC3A interacts with SMC3 (IntAct/BioGRID) [PMID 26496610]; SORCS2 (BioGRID) [PMID 33961781]; SORT1 (IntAct/BioGRID) [PMID 26496610]; SPINT2 (IntAct/BioGRID) [PMID 26186194, 28514442, 33961781]; SPTAN1 (BioGRID) [PMID 32963011]; SSR1 (BioGRID) [PMID 34079125]; ST7 (BioGRID) [PMID 29395067]; STIM1 (BioGRID) [PMID 34079125]; STX4 (BioGRID) [PMID 34079125]; STX6 (BioGRID) [PMID 34079125]; STX7 (BioGRID) [PMID 34079125]; SUCLA2 (BioGRID) [PMID 32963011]; SUCLG2 (BioGRID) [PMID 32963011]; SYNCRIP (IntAct/BioGRID) [PMID 26496610]; SYNE3 (BioGRID) [PMID 34079125]; SYT3 (IntAct/BioGRID) [PMID 28514442, 33961781]; TARDBP (BioGRID) [PMID 32963011]; TENT5A (IntAct/BioGRID) [PMID 26496610, 28514442, 33961781]; TENT5B (BioGRID) [PMID 32963011]; TENT5C (BioGRID) [PMID 32963011, 32966780]; THAP7 (IntAct/BioGRID) [PMID 30021884]; TMEM17 (IntAct/BioGRID) [PMID 26638075]; TMEM51 (IntAct/BioGRID) [PMID 26186194, 28514442, 33961781]; TMPO (BioGRID) [PMID 34079125]; TMPRSS11B (BioGRID) [PMID 34709727].
FNDC3A interacts with TMPRSS4 (BioGRID) [PMID 34709727]; TMT1A (BioGRID) [PMID 34079125]; TNFRSF1B (BioGRID) [PMID 33961781]; TNPO1 (BioGRID) [PMID 32963011]; TRIM25 (BioGRID) [PMID 29117863]; TRIM28 (BioGRID) [PMID 29955894, 32963011]; TRIM67 (BioGRID) [PMID 36215168]; TRIT1 (IntAct/BioGRID) [PMID 30021884]; TRMT61B (BioGRID) [PMID 32963011]; TUBA1C (BioGRID) [PMID 32963011]; TUBB (BioGRID) [PMID 32963011]; TUFM (BioGRID) [PMID 32963011]; UBA1 (BioGRID) [PMID 32963011]; UBA2 (BioGRID) [PMID 32963011]; UBA52 (BioGRID) [PMID 32963011]; UBB (BioGRID) [PMID 32963011]; UBC (BioGRID) [PMID 32963011]; UMODL1 (BioGRID) [PMID 33961781]; UQCRC2 (BioGRID) [PMID 32963011]; VAPA (IntAct/BioGRID) [PMID 26496610]; VAT1 (BioGRID) [PMID 32963011]; VCP (BioGRID) [PMID 32963011]; VIM (BioGRID) [PMID 32963011]; XRCC5 (BioGRID) [PMID 32963011]; YARS1 (BioGRID) [PMID 32963011].
FNDC3A interacts with ZDHHC12 (BioGRID) [PMID 33961781]; ZRANB1 (BioGRID) [PMID 35944360].